Organism: Homo sapiens
Source: Harmonizome dataset DISEASES Text-mining Gene-Disease Association Evidence Scores
Set type: disease
Association: gene-disease associations from automated text-mining of biomedical literature
Measurement: association by text-mining

Genes (13):
- SLC26A2 (solute carrier family 26 member 2)
- FLNB (filamin B)
- SLC26A5 (solute carrier family 26 member 5)
- DNM2 (dynamin 2)
- COL9A2 (collagen type IX alpha 2 chain)
- SLC26A3 (solute carrier family 26 member 3)
- FLNA (filamin A)
- SLC26A4 (solute carrier family 26 member 4)
- COMP (cartilage oligomeric matrix protein)
- FLNC (filamin C)
- FGFR3 (fibroblast growth factor receptor 3)
- ITGA2 (integrin subunit alpha 2)
- FGF1 (fibroblast growth factor 1)

Set: atelosteogenesis
OMIM mapping confirmed by DO. [SN]. (Human Disease Ontology, DOID_0050648)
